# glucose intolerance

Organism: Saccharomyces cerevisiae S288C
Source: Alliance of Genome Resources disease annotations
Evidence codes: IEA electronic annotation

A pathological state in which BLOOD GLUCOSE level is less than approximately 140 mg/100 ml of PLASMA at fasting, and above approximately 200 mg/100 ml plasma at 30-, 60-, or 90-minute during a GLUCOSE TOLERANCE TEST. This condition is seen frequently in DIABETES MELLITUS, but also occurs with other diseases and MALNUTRITION.

Associated genes (7):
- IZH1 (PAQR-type receptor): marker via orthology, IEA based on Adipor2 (Rno)
- TSA2 (thioredoxin peroxidase TSA2): marker via orthology, IEA based on Prdx3 (Rno)
- COQ2 (4-hydroxybenzoate octaprenyltransferase): marker via orthology, IEA based on Coq2 (Rno)
- TSA1 (thioredoxin peroxidase TSA1): marker via orthology, IEA based on Prdx3 (Rno)
- FAT1 (long-chain fatty acid transporter FAT1): marker via orthology, IEA based on Slc27a1 (Rno)
- IZH3 (Izh3p): marker via orthology, IEA based on Adipor2 (Rno)
- HSP60 (chaperone ATPase HSP60): implicated via orthology, IEA based on HSPD1 (Hsa)

Identifier: DOID:10603
Synonyms: glucose intolerances; glucose malabsorption; impaired glucose tolerance; impaired glucose tolerances; malabsorption of glucose
Parent terms: is a hyperglycemia
